Organism: Homo sapiens
Source: DSigDB
Evidence: text mining of abstracts

Genes named with it (1):
- POMGNT2 (protein O-linked mannose N-acetylglucosaminyltransferase 2 (beta 1,4-)): PMID 20861263, 20061481, 20189107, 19929855, 21288903

Compound: guanosine diphosphate mannose
